Structure: organism (part 13 of 16)
Species: Drosophila melanogaster
Database: Alliance of Genome Resources curated wild-type expression
Description: An individual member of the species Drosophila melanogaster.
Identifier: FBbt:00000001
Parent terms: is a multicellular structure
Child terms with annotated genes: tagma (6524); embryo (4362); larva (4989); prepupa (2); pupa (51); adult (6896); organ system (7126); male organism (1748); female organism (1141); midline (4)
Further genes annotated only to more specific terms: 4496

Genes expressed here, continued:
- ERR: (embryonic cycle 7, RNA in situ); (embryonic cycle 3, RNA in situ); 7 more
- ND-23: (embryonic stage 6, RNA in situ); (embryonic stage 11, RNA in situ); 11 more
- Mrm2: (embryonic stage 15, RNA in situ); (embryonic stage 1, RNA in situ); 17 more
- EloB: (embryonic stage 12, RNA in situ); (embryonic stage 7, RNA in situ); 20 more
- fuss: (embryonic cycle 3, northern) PMID:22874913; (embryonic stage 15, northern) PMID:22874913; 30 more
- B-H2: (embryonic cycle 4, RNA in situ); (embryonic stage 2, RNA in situ); 10 more
- U2A: (embryonic stage 3, RNA in situ); (embryonic stage 7, RNA in situ); 20 more
- CG1440: (embryonic stage 11, RNA in situ); (embryonic stage 5, RNA in situ); 20 more
- U2af38: (embryonic cycle 8, RNA in situ); (embryonic cycle 3, RNA in situ); 16 more
- CG10226: (embryonic stage 1, RNA in situ); (embryonic cycle 7, RNA in situ); 7 more
- Uros1: (embryonic cycle 6, RNA in situ); (embryonic stage 3, RNA in situ); 7 more
- eIF5: (embryonic stage 5, RNA in situ); (embryonic cycle 5, RNA in situ); 20 more
- Rpn9: (third instar - cleared gut stage, western) PMID:19654212; (pupal stage P5, western) PMID:19654212; 63 more
- Herc4: (embryonic stage 4, RNA in situ); (embryonic stage 11, RNA in situ); 20 more
- defl: (embryonic cycle 6, RNA in situ); (embryonic cycle 3, RNA in situ); 7 more
- sax: (embryonic stage 8, RNA in situ); (embryonic cycle 8, RNA in situ); 64 more
- CG12795: (embryonic stage 4, RNA in situ); (embryonic stage 6, RNA in situ); 10 more
- Tdg: (embryonic cycle 6, RNA in situ); (embryonic cycle 7, RNA in situ); 10 more
- Rrp6: (embryonic stage 8, RNA in situ); (embryonic cycle 7, RNA in situ); 16 more
- Poxn: (prepupal stage P1, protein expression) PMID:1348214; (embryonic cycle 4, RNA in situ); 14 more
- CG3107: (embryonic stage 5, RNA in situ); (embryonic stage 11, RNA in situ); 20 more
- CG1582: (embryonic stage 14, RNA in situ); (embryonic stage 13, RNA in situ); 20 more
- unc-45: (pupal stage P6, western) PMID:21285246; (pharate adult stage P8, western) PMID:21285246; 51 more
- dgt6: (embryonic stage 2, RNA in situ); (embryonic stage 9, RNA in situ); 20 more
- fh: (embryonic stage 3, RNA in situ); (prepupal stage P4, northern) PMID:11054533; 64 more
- ttk (tramtrack): (embryonic cycle 6, RNA in situ); (embryonic stage, in situ reporter) PMID:9409832; 11 more
- Polr2D: (embryonic stage 4, RNA in situ); (embryonic cycle 5, RNA in situ); 16 more
- smo: (embryonic stage 6, RNA in situ); (embryonic stage 4, RNA in situ); 10 more
- mnd (minidiscs): (embryonic cycle 4, RNA in situ); (first instar larval stage, northern) PMID:10727855; 9 more
- Spase22-23: (embryonic stage 1, RNA in situ); (embryonic stage 12, RNA in situ); 16 more
- CG13365: (embryonic cycle 6, RNA in situ); (embryonic stage 3, RNA in situ); 7 more
- CG42365: (embryonic cycle 7, RNA in situ); (embryonic stage 3, RNA in situ); 7 more
- IFT46: (embryonic stage 6, RNA in situ); (embryonic cycle 5, RNA in situ); 14 more
- Nmt: (embryonic cycle 4, RNA in situ); (embryonic stage 3, RNA in situ); 10 more
- CG3726: (embryonic cycle 3, RNA in situ); (embryonic stage 4, RNA in situ); 10 more
- CG30349: (embryonic stage 5, RNA in situ); (embryonic stage 10, RNA in situ); 20 more
- ND-B17: (embryonic stage 1, RNA in situ); (embryonic stage 10, RNA in situ); 14 more
- CG4404: (embryonic cycle 8, RNA in situ); (embryonic stage 5, RNA in situ); 10 more
- bigmax: (embryonic stage 3, RNA in situ); (embryonic stage 7, RNA in situ); 21 more
- Nup37: (embryonic cycle 4, RNA in situ); (embryonic stage 5, RNA in situ); 10 more
- CG8526: (embryonic stage 10, RNA in situ); (embryonic stage 3, RNA in situ); 14 more
- CG4615: (embryonic cycle 7, RNA in situ); (embryonic stage 5, RNA in situ); 10 more
- Sugb: (embryonic cycle 7, RNA in situ); (embryonic cycle 3, RNA in situ); 7 more
- Ing5: (embryonic cycle 4, RNA in situ); (embryonic stage 6, RNA in situ); 20 more
- CG4294: (embryonic cycle 5, RNA in situ); (embryonic stage 4, RNA in situ); 20 more
- TTLL15 (Tubulin tyrosine ligase-like 15): (embryonic cycle 4, RNA in situ); (embryonic cycle 8, RNA in situ); 10 more
- CG10366: (embryonic cycle 3, RNA in situ); (embryonic stage 5, RNA in situ); 10 more
- ste24a: (embryonic stage 10, RNA in situ); (embryonic stage 6, RNA in situ); 16 more
- homer: (embryonic stage 13, RNA in situ); (embryonic stage 14, RNA in situ); 18 more
- Cerk: (embryonic cycle 4, RNA in situ); (embryonic cycle 3, RNA in situ); 7 more
- CanB2: (embryonic stage 4, RNA in situ); (embryonic cycle 5, RNA in situ); 10 more
- Ino80: (embryonic stage 14, RNA in situ); (embryonic stage 15, RNA in situ); 9 more
- RanBPM: (embryonic cycle 4, RNA in situ); (embryonic stage 7, RNA in situ); 14 more
- lolal: (embryonic stage 7, RNA in situ); (embryonic cycle 3, RNA in situ); 16 more
- Prx5: (embryonic stage 15, RNA in situ); (embryonic cycle 4, RNA in situ); 56 more
- pAbp: (embryonic cycle 6, RNA in situ); (embryonic cycle 4, RNA in situ); 20 more
- Patj: (embryonic stage 10, RNA in situ); (embryonic stage 13, RNA in situ); 20 more
- Vha68-1 (Vacuolar H[+] ATPase 68kD subunit 1): (embryonic stage 2, RNA in situ); (embryonic cycle 5, RNA in situ); 7 more
- Pkn: (embryonic stage 4, RNA in situ) PMID:10323867; (embryonic stage 5, RNA in situ) PMID:10323867
- anne (anne boleyn): (embryonic cycle 4, RNA in situ); (embryonic stage 2, RNA in situ); 10 more
- rux: (pharate adult stage P11(ii), RT-PCR) PMID:11231149; (embryonic stage 1, RNA in situ); 46 more
- CG18476: (embryonic stage 10, RNA in situ); (embryonic stage 4, RNA in situ); 20 more
- CG6650: (embryonic cycle 6, RNA in situ); (embryonic stage 9, RNA in situ); 20 more
- TpnC4: (pharate adult stage P8, RT-PCR) PMID:12558500; (pharate adult stage P15, RT-PCR) PMID:12558500; 29 more
- unc-119: (embryonic stage 9, RNA in situ); (embryonic cycle 4, RNA in situ); 20 more
- CG15160: (embryonic stage 2, RNA in situ); (embryonic stage 9, RNA in situ); 16 more
- CG7632: (embryonic cycle 8, RNA in situ); (embryonic stage 2, RNA in situ); 10 more
- CG18178: (embryonic stage 8, RNA in situ); (embryonic stage 10, RNA in situ); 14 more
- a6: (embryonic stage 5, RNA in situ); (embryonic stage 6, RNA in situ); 1 more
- mir-281-2: (pharate adult stage P11, RT-PCR) PMID:19073139; (pharate adult stage P15, RT-PCR) PMID:19073139; 18 more
- bbg: (prepupal stage P4, northern) PMID:16423565; (pupal stage, northern) PMID:16423565; 41 more
- Mal-A1: (early third instar larval stage, northern) PMID:6854639
- CG1407: (embryonic cycle 5, RNA in situ); (embryonic stage 1, RNA in situ) PMID:18719403; 19 more
- CG32855 (uncharacterized protein): (embryonic stage 15, RNA in situ); (embryonic stage 13, RNA in situ); 2 more
- CG8531: (embryonic stage 12, RNA in situ); (embryonic stage 14, RNA in situ); 13 more
- slbo: (embryonic stage 16, western) PMID:1459454; (embryonic stage 15, western) PMID:1459454
- Arl8: (embryonic cycle 8, RNA in situ); (embryonic cycle 5, RNA in situ); 20 more
- mael: (embryonic stage 6, RNA in situ); (embryonic cycle 5, RNA in situ); 10 more
- Slc45-1 (Solute carrier family 45 member 1): (pharate adult stage P11(ii), western) PMID:21586609; (pharate adult stage P12, northern) PMID:21586609; 84 more
- CG18048: (embryonic cycle 8, RNA in situ); (embryonic cycle 6, RNA in situ); 7 more
- CG12605 (uncharacterized protein): (embryonic stage 2, RNA in situ); (embryonic cycle 8, RNA in situ); 10 more
- RpS7: (embryonic stage 3, RNA in situ); (embryonic stage 2, RNA in situ); 20 more
- shg: (embryonic stage 4, RNA in situ); (embryonic stage 5, RNA in situ); 12 more
- Nemp: (embryonic stage 12, RNA in situ); (embryonic stage 6, RNA in situ); 16 more
- CG4730: (embryonic stage 6, RNA in situ); (embryonic cycle 7, RNA in situ); 12 more
- mol: (embryonic cycle 3, RNA in situ); (embryonic stage 4, RNA in situ) PMID:20567495; 26 more
- Herp: (embryonic stage 7, RNA in situ); (embryonic stage 10, RNA in situ); 11 more
- Slimp: (embryonic stage 2, RNA in situ); (embryonic cycle 6, RNA in situ); 7 more
- nsl1: (embryonic stage 4, in situ reporter) PMID:20095054
- CG33332: (embryonic cycle 8, RNA in situ); (embryonic cycle 3, RNA in situ); 16 more
- qkr58E-1: (embryonic stage 12, RNA in situ); (embryonic stage 8, RNA in situ); 16 more
- melt: (embryonic stage 9, RNA in situ) PMID:11102367; (embryonic stage 9, RNA in situ); 24 more
- eIF3k: (embryonic cycle 6, RNA in situ); (embryonic stage 4, RNA in situ); 20 more
- Papss: (embryonic stage 10, RNA in situ); (embryonic cycle 3, RNA in situ); 13 more
- BCL7-like: (embryonic stage 1, RNA in situ); (embryonic stage 9, RNA in situ); 16 more
- CG32276: (embryonic stage 4, RNA in situ); (embryonic stage 10, RNA in situ); 20 more
- CG9062: (embryonic cycle 6, RNA in situ); (embryonic stage 1, RNA in situ); 16 more
- topi: (adult stage, northern) PMID:15084455
- Tip60: (embryonic stage 3, immunohistochemistry) PMID:19949809
- CG8788: (embryonic stage 3, RNA in situ); (embryonic stage 2, RNA in situ); 12 more
- Hira (hira): (embryonic stage 6, northern) PMID:9611274; (embryonic cycle 5, northern) PMID:9611274; 19 more
- Ube4A: (embryonic stage 4, RNA in situ); (embryonic stage 6, RNA in situ); 10 more
- CG10494: (embryonic cycle 4, RNA in situ); (embryonic cycle 6, RNA in situ); 7 more
- Gug: (embryonic stage 8, RNA in situ); (embryonic cycle 7, RNA in situ); 24 more
- Sfxn2: (embryonic cycle 6, RNA in situ); (embryonic cycle 7, RNA in situ); 10 more
- MED4: (embryonic stage 4, RNA in situ); (embryonic stage 15, RNA in situ); 20 more
- Tpc1: (embryonic cycle 4, RNA in situ); (embryonic cycle 8, RNA in situ); 7 more
- pho (pleiohomeotic): (embryonic cycle 7, RNA in situ); (embryonic stage 13, RNA in situ); 20 more
- Orc4: (embryonic cycle 8, RNA in situ); (embryonic cycle 6, RNA in situ); 7 more
- Tango2: (embryonic stage 2, RNA in situ); (embryonic stage 3, RNA in situ); 14 more
- mir-960: (dorsal closure stage, RNA in situ) PMID:30528775; (embryonic stage 15, RNA in situ) PMID:30528775; 16 more
- ssp: (embryonic stage 3, RNA in situ); (embryonic stage 6, RNA in situ); 20 more
- CG14005: (embryonic stage 3, RNA in situ); (embryonic cycle 7, RNA in situ); 10 more
- Unc-115b: (embryonic cycle 7, RNA in situ); (embryonic stage 14, RNA in situ); 17 more
- Pdhb: (embryonic stage 10, RNA in situ); (embryonic stage 1, RNA in situ); 20 more
- GEFmeso: (embryonic stage 7, RNA in situ) PMID:16581976
- Rack1: (embryonic stage 15, RNA in situ); (embryonic stage 16, RNA in situ); 20 more
- Tfb5: (embryonic stage 11, western) PMID:30270456; (embryonic stage 16, RNA in situ); 41 more
- tamo (tamo): (embryonic stage 3, RNA in situ); (embryonic cycle 4, RNA in situ); 10 more
- CG16903: (embryonic stage 16, RNA in situ); (embryonic stage 10, RNA in situ); 20 more
- pit: (pre-blastoderm stage, RNA in situ) PMID:9716523; (embryonic cycle 6, RNA in situ); 11 more
- sqh: (embryonic stage 2, RNA in situ); (pupal stage P5(ii), in situ reporter) PMID:22937016; 64 more
- kis: (embryonic cycle 6, RNA in situ) PMID:10021337; (embryonic stage 1, RNA in situ) PMID:10021337; 54 more
- ND-20: (embryonic stage 10, RNA in situ); (embryonic stage 1, RNA in situ); 20 more
- Mtr4: (embryonic stage 5, RNA in situ); (embryonic stage 2, RNA in situ); 16 more
- jigr1: (embryonic stage 14, RNA in situ); (embryonic stage 12, RNA in situ); 20 more
- Zip99C: (embryonic cycle 3, RNA in situ); (embryonic cycle 6, RNA in situ); 7 more
- kumpel: (embryonic stage 1, RNA in situ); (embryonic cycle 7, RNA in situ); 20 more
- Pop2: (embryonic stage 4, RNA in situ); (embryonic stage 11, RNA in situ); 21 more
- Sar1: (embryonic cycle 6, RNA in situ); (embryonic stage 16, RNA in situ); 13 more
- hang: (embryonic stage 1, RNA in situ); (embryonic stage 2, RNA in situ); 14 more
- Dph5: (embryonic cycle 5, RNA in situ); (embryonic stage 3, RNA in situ); 10 more
- Mitofilin: (embryonic stage 8, RNA in situ); (embryonic stage 16, RNA in situ); 20 more
- Reg-8: (embryonic stage 17, northern) PMID:8749395
- CG13983 (uncharacterized protein): (embryonic stage 7, RNA in situ); (embryonic stage 5, RNA in situ); 20 more
- Tmem43: (P-stage, western) PMID:35869176; (third instar - partially cleared gut stage, western) PMID:35869176; 41 more
- SAK: (embryonic stage 4, RNA in situ); (embryonic stage 10, RNA in situ); 16 more
- Adhr: (embryonic stage 1, RNA in situ); (embryonic stage 4, RNA in situ); 10 more
- U4-U6-60K: (embryonic stage 10, RNA in situ); (embryonic stage 8, RNA in situ); 20 more
- Rpn2: (embryonic stage 7, RNA in situ); (embryonic stage 10, RNA in situ); 20 more
- His2Av: (embryonic stage 5, RNA in situ); (embryonic stage 3, RNA in situ); 16 more
- CG32669: (embryonic stage 9, RNA in situ); (embryonic stage 14, RNA in situ); 20 more
- CG14721 (uncharacterized protein): (embryonic stage 1, RNA in situ); (embryonic cycle 6, RNA in situ); 7 more
- CG5958: (embryonic stage 4, RNA in situ); (embryonic stage 3, RNA in situ); 12 more
- ihog: (embryonic stage 1, RNA in situ); (embryonic cycle 5, RNA in situ); 14 more
- roq: (embryonic stage 1, RNA in situ); (embryonic stage 8, RNA in situ); 16 more
- Slc25A46a (Solute carrier family 25 member 46a): (embryonic stage 5, RNA in situ); (embryonic cycle 6, RNA in situ); 10 more
- puml: (embryonic stage 9, RNA in situ); (embryonic stage 13, RNA in situ); 20 more
- Prip: (embryonic cycle 3, RNA in situ); (embryonic cycle 7, RNA in situ); 10 more
- CG12483: (embryonic cycle 5, RNA in situ); (embryonic cycle 3, RNA in situ); 7 more
- Rpt3R: (embryonic cycle 5, RNA in situ); (embryonic cycle 6, RNA in situ); 14 more
- RpL9: (embryonic cycle 8, RNA in situ); (embryonic stage 11, RNA in situ); 20 more
- CG10565: (embryonic cycle 3, RNA in situ); (embryonic cycle 7, RNA in situ); 20 more
- htl: (embryonic stage 6, RNA in situ); (embryonic stage 5, RNA in situ) PMID:26896327; 2 more
- Cyp1 (Cyclophilin 1): (embryonic cycle 5, RNA in situ); (embryonic stage 14, RNA in situ); 20 more
- MED31: (embryonic stage 16, RNA in situ); (embryonic cycle 5, RNA in situ); 21 more
- Unc-115a (Uncoordinated 115a): (embryonic stage 14, RNA in situ); (embryonic stage 8, RNA in situ); 20 more
- Naa40: (embryonic stage 4, RNA in situ); (embryonic stage 6, RNA in situ); 1 more
- RpS15Ab: (embryonic cycle 8, RNA in situ); (embryonic stage 10, RNA in situ); 20 more
- scb (scab): (pre-blastoderm stage, RNA in situ) PMID:9409675
- RpL12: (embryonic cycle 7, RNA in situ); (embryonic stage 3, RNA in situ); 20 more
- Muc18B: (embryonic stage, RT-PCR) PMID:18725942; (third instar larval stage, RT-PCR) PMID:18725942; 3 more
- Pex13 (Peroxin 13): (embryonic stage 10, RNA in situ) PMID:32191843; (embryonic stage 4, RNA in situ) PMID:32191843; 3 more
- MrgBP: (embryonic stage 7, RNA in situ); (embryonic cycle 4, RNA in situ); 20 more
- ogre: (embryonic stage 12, RNA in situ); (embryonic stage 4, RNA in situ); 7 more
- Klp31E: (embryonic cycle 6, RNA in situ); (embryonic cycle 5, RNA in situ); 10 more
- CG14667: (embryonic stage 3, RNA in situ); (embryonic cycle 5, RNA in situ); 10 more
- fray: (pre-blastoderm stage, RNA in situ) PMID:11163267
- pav: (embryonic cycle 5, RNA in situ); (embryonic stage 4, RNA in situ); 15 more
- CG14483: (embryonic stage 10, RNA in situ); (embryonic stage 12, RNA in situ); 20 more
- Kdm4A: (embryonic stage 2, RNA in situ); (embryonic stage 8, RNA in situ); 12 more
- hfp: (embryonic cycle 4, RNA in situ); (embryonic cycle 6, northern) PMID:14993190; 86 more
- bap: (embryonic stage 9, RNA in situ); (embryonic cycle 3, RNA in situ); 14 more
- CG8281: (embryonic stage 16, RNA in situ); (embryonic cycle 7, RNA in situ); 20 more
- chinmo (Chronologically inappropriate morphogenesis): (embryonic stage 3, RNA in situ); (embryonic cycle 6, RNA in situ); 9 more
- Ssu72: (embryonic stage 7, RNA in situ); (embryonic stage 8, RNA in situ); 13 more
- Gdi: (embryonic stage 4, RNA in situ); (embryonic cycle 5, RNA in situ); 11 more
- CG11122: (embryonic stage 2, RNA in situ); (embryonic cycle 3, RNA in situ); 7 more
- CG14326: (embryonic cycle 7, RNA in situ); (embryonic cycle 3, RNA in situ); 11 more
- CG3434: (embryonic cycle 8, RNA in situ); (embryonic stage 9, RNA in situ); 16 more
- Fmr1: (embryonic stage 16, northern) PMID:11046149; (embryonic cycle 8, northern) PMID:11046149; 60 more
- Lis-1: (embryonic stage 6, RNA in situ); (embryonic stage 4, RNA in situ) PMID:10993674; 108 more
- CG8306: (embryonic stage 7, RNA in situ); (embryonic stage 8, RNA in situ)
- Fer3HCH (Ferritin 3 heavy chain homologue): (adult stage, northern) PMID:16571656; (pharate adult stage P9, northern) PMID:16571656; 15 more
- CtsK1: (embryonic stage 4, RNA in situ); (embryonic stage 2, RNA in situ); 10 more
- brm: (embryonic stage 6, northern) PMID:7908117; (embryonic cycle 4, northern) PMID:7908117; 79 more
- Arpc1: (embryonic stage 8, RNA in situ); (embryonic cycle 6, RNA in situ); 12 more
- loaf: (embryonic stage 1, RNA in situ); (embryonic cycle 5, RNA in situ); 7 more
- DENR: (embryonic stage 15, RNA in situ); (embryonic stage 11, RNA in situ); 20 more
- GstE6: (embryonic stage 3, RNA in situ); (embryonic stage 2, RNA in situ); 7 more
- CG2924: (embryonic stage 1, RNA in situ); (embryonic cycle 6, RNA in situ); 10 more
- ced-6: (embryonic cycle 8, RNA in situ); (embryonic stage 2, RNA in situ); 7 more
- eIF4E3: (pupal stage, western) PMID:22833128; (first instar larval stage, western) PMID:22833128
- grp: (embryonic stage 4, RNA in situ) PMID:17923096; (embryonic cycle 9, western) PMID:16079276; 26 more
- BtbVII: (embryonic stage 16, RNA in situ); (embryonic stage 9, RNA in situ); 20 more
- cato (cousin of atonal): (embryonic cycle 7, RNA in situ); (embryonic cycle 4, RNA in situ); 10 more
- Syn1: (embryonic stage 4, RNA in situ) PMID:15161095
- AlaRS (Alanyl-tRNA synthetase): (embryonic stage 4, RNA in situ); (embryonic stage 12, RNA in situ); 20 more
- Eip78C: (prepupal stage P3, northern) PMID:8402914; (third instar larval stage L1, northern) PMID:8402914; 5 more
- mir-100 (mir-100 stem loop): (pharate adult stage P13, northern) PMID:12919683; (pharate adult stage P12(i), northern) PMID:12919683; 17 more
- CG7506: (embryonic cycle 7, RNA in situ); (embryonic cycle 3, RNA in situ); 7 more
- CG3732: (embryonic stage 5, RNA in situ); (embryonic stage 4, RNA in situ); 10 more
- Glos (Gaulos): (embryonic cycle 4, RNA in situ); (embryonic cycle 7, RNA in situ); 14 more
- Arpc4: (embryonic stage 15, RNA in situ); (embryonic cycle 3, RNA in situ); 20 more
- CG8507: (embryonic stage 1, RNA in situ); (embryonic stage 6, RNA in situ); 10 more
- CG11125: (embryonic stage 12, RNA in situ); (embryonic stage 10, RNA in situ); 16 more
- Invadolysin: (embryonic stage 9, RNA in situ); (embryonic stage 7, RNA in situ); 14 more
- Rpt4R: (embryonic cycle 6, RNA in situ); (embryonic cycle 5, RNA in situ); 10 more
- ppan: (embryonic stage, northern) PMID:10359593
- boi: (embryonic cycle 7, RNA in situ); (embryonic cycle 5, RNA in situ); 7 more
- Eip63F-1: (late third instar larval stage, northern) PMID:7671827; (embryonic stage 17, northern) PMID:7671827; 2 more
- DIP1: (embryonic cycle 8, RNA in situ); (embryonic cycle 7, RNA in situ); 20 more
- Notum: (embryonic stage 13, in situ reporter) PMID:12000788; (extended germ band stage, RNA in situ) PMID:12015973; 1 more
- arm: (embryonic stage 6, in situ reporter) PMID:8026635; (embryonic stage 9, RNA in situ); 44 more
- CG43345 (uncharacterized protein): (embryonic cycle 6, RNA in situ); (embryonic cycle 8, RNA in situ); 7 more
- Shab: (embryonic stage 15, northern) PMID:2493160; (embryonic stage 17, northern) PMID:2493160; 5 more
- wam: (embryonic cycle 5, RNA in situ); (embryonic stage 3, RNA in situ); 7 more
- Vps45: (embryonic stage 1, RNA in situ); (embryonic stage 2, RNA in situ); 10 more
- CG10681: (embryonic stage 6, RNA in situ); (embryonic cycle 4, RNA in situ); 10 more
- mei-217: (embryonic cycle 3, RNA in situ); (embryonic stage 3, RNA in situ); 7 more
- tw: (embryonic stage 10, RNA in situ) PMID:15271988
- CG31109: (embryonic stage 14, RNA in situ); (embryonic cycle 8, RNA in situ); 20 more
- Swt1: (embryonic stage 2, RNA in situ); (embryonic stage 13, RNA in situ); 11 more
- AMPdeam (AMP deaminase): (embryonic cycle 8, RNA in situ); (embryonic cycle 7, RNA in situ); 7 more
- CG14352: (embryonic cycle 4, RNA in situ); (embryonic cycle 5, RNA in situ); 10 more
- CG2202 (uncharacterized protein): (embryonic stage 5, RNA in situ); (embryonic cycle 6, RNA in situ); 20 more
- Galphas: (embryonic stage 16, immunohistochemistry) PMID:11454767; (embryonic stage 14, immunohistochemistry) PMID:1782864; 24 more
- CG9663: (embryonic cycle 6, RNA in situ); (embryonic stage 1, RNA in situ); 10 more
- sloth2: (embryonic stage 13, RNA in situ); (embryonic cycle 5, RNA in situ); 20 more
- shop: (embryonic stage 2, RNA in situ); (embryonic stage 3, RNA in situ); 7 more
- mRpS7: (embryonic stage 15, RNA in situ); (embryonic stage 6, RNA in situ); 20 more
- PIG-M: (embryonic cycle 7, RNA in situ); (embryonic stage 7, RNA in situ); 16 more
- Damm: (gastrula stage, RNA in situ) PMID:11337486; (embryonic cycle 8, RNA in situ) PMID:11337486; 50 more
- Ost48: (embryonic stage 10, RNA in situ); (embryonic stage 9, RNA in situ); 16 more
- Pp2B-14D: (embryonic cycle 8, RNA in situ) PMID:8849894; (embryonic stage 2, RNA in situ) PMID:8849894; 10 more
- Seipin: (embryonic stage 2, RNA in situ); (embryonic cycle 4, RNA in situ); 10 more
- Trmt6: (embryonic stage 9, RNA in situ); (embryonic stage 1, RNA in situ); 20 more
- CG5966: (embryonic cycle 5, RNA in situ); (embryonic stage 3, RNA in situ); 7 more
- CG2767: (embryonic stage 1, RNA in situ); (embryonic stage 2, RNA in situ); 7 more
- mRpL44 (mitochondrial ribosomal protein L44): (embryonic cycle 6, RNA in situ); (embryonic stage 1, RNA in situ); 7 more
- l(2)k14505: (embryonic stage 1, RNA in situ); (embryonic cycle 4, RNA in situ); 7 more
- Osbp: (embryonic stage 13, RNA in situ); (embryonic stage 14, RNA in situ); 17 more
- CG30122: (embryonic stage 2, RNA in situ); (embryonic cycle 7, RNA in situ); 20 more
- CG32066: (embryonic cycle 3, RNA in situ); (embryonic stage 15, RNA in situ); 20 more
- CG17002: (embryonic cycle 6, RNA in situ); (embryonic stage 3, RNA in situ); 7 more
- hpo: (embryonic stage 7, RNA in situ); (embryonic stage 10, RNA in situ); 14 more
- CG1074: (embryonic stage 13, RNA in situ); (embryonic cycle 4, RNA in situ); 20 more
- nebu (nebulosa): (embryonic cycle 3, RNA in situ); (embryonic cycle 4, RNA in situ); 7 more
- thr: (embryonic stage 4, northern) PMID:8305737; (embryonic stage 5, northern) PMID:8305737
- HP1c (Heterochromatin Protein 1c): (embryonic stage 11, RNA in situ); (embryonic stage 12, RNA in situ); 17 more
- CG6144: (embryonic stage 1, RNA in situ); (embryonic cycle 5, RNA in situ); 7 more
- kni: (embryonic stage 5, RNA in situ) PMID:1576969; (embryonic stage 5, RNA in situ); 23 more
- PI31: (embryonic stage 13, RNA in situ); (embryonic stage 14, RNA in situ); 20 more
- CG1602: (embryonic cycle 7, RNA in situ); (embryonic cycle 5, RNA in situ); 7 more
- Hmr: (embryonic cycle 3, RNA in situ); (embryonic stage 4, RNA in situ); 14 more
- MTF-1: (embryonic stage 2, RNA in situ); (embryonic stage 16, RNA in situ); 23 more
- CG34148: (embryonic stage 3, RNA in situ); (embryonic stage 13, RNA in situ); 20 more
- TBPH: (embryonic stage 2, RNA in situ); (embryonic stage 5, RNA in situ); 16 more
- eIF2Balpha: (embryonic stage 3, RNA in situ); (embryonic stage 4, RNA in situ); 10 more
- ND-42: (embryonic stage 6, RNA in situ); (embryonic stage 15, RNA in situ); 11 more
- Tim9a: (embryonic stage 11, RNA in situ); (embryonic stage 1, RNA in situ); 20 more
- CG45105: (embryonic stage 7, RNA in situ); (embryonic stage 4, RNA in situ); 14 more
- Nrt: (embryonic stage 7, RNA in situ); (embryonic stage 5, immunohistochemistry) PMID:2100266; 49 more
- CG5346: (embryonic stage 4, RNA in situ); (embryonic stage 6, RNA in situ); 1 more
- Tfb4: (embryonic stage 6, RNA in situ); (embryonic cycle 5, RNA in situ); 12 more
- CG1647: (embryonic stage 2, RNA in situ); (embryonic stage 5, RNA in situ); 12 more
- Prat: (embryonic cycle 7, RNA in situ); (first instar larval stage, northern) PMID:12698299; 91 more
- TSG101: (embryonic stage 14, RNA in situ); (embryonic cycle 6, RNA in situ); 20 more
- shep: (embryonic stage 17, RNA in situ) PMID:21896737; (late extended germ band stage, RNA in situ) PMID:21896737; 18 more
- Cht2: (embryonic cycle 7, RNA in situ); (embryonic stage 1, RNA in situ); 7 more
- spz: (embryonic cycle 7, RNA in situ); (embryonic stage 3, RNA in situ); 7 more
- Gclc: (embryonic cycle 8, RNA in situ); (embryonic cycle 7, RNA in situ); 7 more
- Dolk: (embryonic stage 6, RNA in situ); (embryonic cycle 7, RNA in situ); 10 more
- ACXC: (third instar larval stage, northern) PMID:11180822
- Ntmt: (embryonic stage 2, RNA in situ); (embryonic cycle 4, RNA in situ); 7 more
- Aldh-III: (embryonic stage 5, RNA in situ); (embryonic cycle 3, RNA in situ); 12 more
- eIF3e: (embryonic cycle 8, RNA in situ); (embryonic stage 15, RNA in situ); 20 more
- Ccp84Aa: (embryonic stage 9, RNA in situ); (embryonic stage 5, RNA in situ); 16 more
- CG17493: (embryonic cycle 3, RNA in situ); (embryonic cycle 6, RNA in situ); 10 more
- veli: (embryonic stage 13, RNA in situ); (embryonic cycle 7, RNA in situ); 20 more
- CG2321: (embryonic stage 4, RNA in situ); (embryonic stage 2, RNA in situ); 10 more
- Dph2 (Diphthamide biosynthesis 2): (embryonic cycle 4, RNA in situ); (embryonic stage 8, RNA in situ); 16 more
- CG4520: (embryonic cycle 3, RNA in situ); (embryonic cycle 6, RNA in situ); 10 more
- par-1: (embryonic stage 5, RNA in situ); (embryonic stage 1, RNA in situ); 20 more
- Sf3a2: (embryonic stage 13, RNA in situ); (embryonic stage 5, RNA in situ); 20 more
- CG1416: (embryonic cycle 8, RNA in situ); (embryonic stage 3, RNA in situ); 16 more
- mRpL2: (embryonic stage 12, RNA in situ); (embryonic stage 8, RNA in situ); 20 more
- vari: (embryonic stage 2, RNA in situ); (embryonic stage 15, RNA in situ); 14 more
- Lpin: (pharate adult stage P10, western) PMID:20977671; (wandering third instar larval stage, northern) PMID:20977671; 93 more
- CG10089: (embryonic stage 4, RNA in situ); (embryonic stage 6, RNA in situ); 10 more
- Charon: (embryonic stage 9, RNA in situ); (embryonic stage 11, RNA in situ); 15 more
- Rok: (embryonic stage, RNA in situ) PMID:10570971
- CG17841: (embryonic stage 2, RNA in situ); (embryonic cycle 8, RNA in situ); 7 more
- bdwf: (embryonic cycle 3, RNA in situ); (embryonic stage 3, RNA in situ); 14 more
- CG12769: (embryonic stage 1, RNA in situ); (embryonic cycle 6, RNA in situ); 7 more
- su(Hw): (embryonic stage 12, RNA in situ); (embryonic cycle 5, RNA in situ); 20 more
- crc: (embryonic cycle 3, RNA in situ); (embryonic stage 11, RNA in situ); 21 more
- Tsp97E (Tetraspanin 97E): (embryonic cycle 3, RNA in situ); (embryonic stage 3, RNA in situ); 16 more
- CG5262: (embryonic stage 3, RNA in situ); (embryonic cycle 4, RNA in situ); 7 more
- Polr2A: (embryonic stage 6, immunohistochemistry) PMID:23290555; (embryonic stage 3, immunohistochemistry) PMID:23290555; 30 more
- Mccc2 (Methylcrotonoyl-CoA carboxylase 2): (embryonic cycle 7, RNA in situ); (embryonic cycle 8, RNA in situ); 10 more
- sinah: (pupal stage, RNA in situ) PMID:17561381; (adult stage, RNA in situ) PMID:17561381
- Su(var)3-9: (late embryonic stage, northern) PMID:7915232; (embryonic stage 6, northern) PMID:7915232; 73 more
- Evi5: (embryonic cycle 7, RNA in situ); (embryonic cycle 6, RNA in situ); 10 more
- cnc: (embryonic stage 17, immunohistochemistry) PMID:9778513; (embryonic cycle 3, RNA in situ); 29 more
- eRF3: (embryonic cycle 7, RNA in situ); (embryonic stage 2, RNA in situ); 18 more
- CG30377: (embryonic cycle 7, RNA in situ); (embryonic cycle 4, RNA in situ); 7 more
- CG32473: (embryonic stage 2, RNA in situ); (embryonic stage 3, RNA in situ); 10 more
- Ice1: (embryonic stage 8, RNA in situ); (embryonic cycle 7, RNA in situ); 14 more
- CNPYb (Canopy b): (embryonic cycle 4, RNA in situ); (embryonic cycle 3, RNA in situ); 10 more
- alpha-Est3: (third instar larval stage, northern) PMID:12974951; (pharate adult stage P12(i), northern) PMID:12974951; 16 more
- Pgant1: (embryonic cycle 5, RNA in situ); (embryonic stage 6, RNA in situ) PMID:16251381; 26 more
- CG5532: (embryonic stage 8, RNA in situ); (embryonic stage 7, RNA in situ); 3 more
- CG46385: (embryonic stage 4, RNA in situ); (embryonic stage 10, RNA in situ); 14 more
- Atg4b: (embryonic stage 7, RNA in situ); (embryonic stage 10, RNA in situ); 20 more
- GILT1: (embryonic stage 2, RNA in situ); (embryonic cycle 5, RNA in situ); 10 more
- CG6321: (embryonic stage 3, RNA in situ); (embryonic stage 1, RNA in situ); 10 more
- waw: (embryonic cycle 3, RNA in situ); (embryonic stage 16, RNA in situ); 20 more
- Etfb: (embryonic stage 2, RNA in situ); (embryonic stage 7, RNA in situ); 16 more
- alpha-Man-Ib: (embryonic stage 10, RNA in situ); (embryonic stage 5, RNA in situ); 16 more
- CG31365 (uncharacterized protein): (embryonic stage 7, RNA in situ); (embryonic cycle 7, RNA in situ); 16 more
- Eglp4: (embryonic stage 5, RNA in situ); (embryonic stage 4, RNA in situ); 1 more
- dmrt11E: (embryonic cycle 8, RNA in situ); (embryonic stage 15, RNA in situ); 20 more
- CG12107: (embryonic cycle 3, RNA in situ); (embryonic stage 2, RNA in situ); 7 more
- Smox: (embryonic stage 10, RNA in situ); (embryonic cycle 8, RNA in situ); 21 more
- PPO2: (third instar larval stage, northern) PMID:19141111
- aPKC (atypical protein kinase C): (embryonic stage 4, RNA in situ) PMID:10995441; (embryonic cycle 7, RNA in situ) PMID:10995441; 9 more
- Acam: (embryonic stage 4, RNA in situ); (embryonic stage 5, RNA in situ); 10 more
- ValRS-m: (embryonic stage 1, RNA in situ); (embryonic stage 16, RNA in situ); 11 more
- DnaJ-1: (embryonic cycle 3, RNA in situ); (embryonic stage 5, RNA in situ); 10 more
- chb: (embryonic cycle 8, RNA in situ) PMID:15207236; (embryonic cycle 7, RNA in situ) PMID:15207236; 17 more
- Ada2b: (embryonic cycle 7, RNA in situ); (embryonic stage 4, RNA in situ); 17 more
- CG6000: (embryonic cycle 6, RNA in situ); (embryonic stage 3, RNA in situ); 10 more
- CROT: (embryonic cycle 8, RNA in situ); (embryonic stage 8, RNA in situ); 14 more
- Shark: (embryonic stage 14, RNA in situ); (embryonic stage 2, RNA in situ); 35 more
- Pxn (Peroxidasin): (embryonic stage, immunohistochemistry) PMID:8062820
- Mob4: (embryonic stage 13, RNA in situ) PMID:20392941; (embryonic stage 13, RNA in situ); 33 more
- CG10417: (embryonic stage 11, RNA in situ); (embryonic stage 12, RNA in situ); 16 more
- Rm62: (embryonic stage 3, RNA in situ); (embryonic cycle 6, RNA in situ); 21 more
- CG6689: (embryonic stage 8, RNA in situ); (embryonic cycle 6, RNA in situ); 16 more
- PolQ: (embryonic stage 8, RNA in situ); (embryonic cycle 6, RNA in situ); 18 more
- Pebp1: (larval stage, RT-PCR) PMID:19309003
